Organism: Mus musculus
Source: miEAA, miRTarBase mature

microRNAs (2):
mmu-miR-669f-3p, mmu-miR-694

microRNA set: Olfr1020
